Organism: Mus musculus
Source: RegNetwork

Targets (4):
- Cdk9 (cyclin dependent kinase 9)
- Esrrb (estrogen related receptor, beta)
- Tfcp2l1 (transcription factor CP2-like 1)
- Med21 (mediator complex subunit 21)

Regulator: Med6 (mediator complex subunit 6)
